Organism: Mus musculus
Source: miEAA, miRPathDB GO Biological process mature

microRNAs (6):
mmu-miR-135b-5p mmu-miR-2861 mmu-miR-126a-5p mmu-miR-135a-5p mmu-miR-1948-3p mmu-miR-27a-5p

microRNA set: regulation of cell differentiation
